GOBP_REGULATION_OF_LIPID_METABOLIC_PROCESS
Homo sapiens, MSigDB 2026.2.Hs, GO biological process

regulation of lipid metabolic process

Exact source: GO:0019216

Members (335):
ABCA2, ABCA3, ABCA7, ABCB11, ABCD1, ABCD2, ABCG1, ABCG4, ABHD5, ABHD6, ACACB, ACADL, ACADVL, ACSL3, ADIPOQ, ADIPOR1, ADM, ADORA1, ADRA2A, ADRB3, AGT, AGTR1, AKR1C3, AKT1, AKT2,
ALK, ANGPTL3, ANGPTL4, ANGPTL8, APOA1, APOA2, APOA4, APOA5, APOC1, APOC2, APOC3, APOD, APOE, APOH, APPL2, AQP8, ARV1, ASAH1, ASXL3, AVIL, AVP, AVPR1A, BBS4, BCKDK, BGLAP,
BMP2, BMP5, BMP6, BRCA1, BSCL2, C1QTNF2, C1QTNF5, C3, CAPN2, CARTPT, CAV1, CCDC3, CD74, CEACAM1, CERS2, CES1, CGA, CH25H, CHLSN, CHP1, CHRM5, CIDEA, CIDEB, CIDEC, CLCN2,
CLSTN3, CNEP1R1, COP1, CPT1A, CREB1, CREBL2, CTDNEP1, CYP7A1, DAB2, DAGLB, DCAF5, DGAT2, DGKH, DGKQ, DISP3, DKK3, DKKL1, DNAJC19, EDF1, EDN1, EDN2, EEF1A2, EGR1, EIF6, ELOVL5,
ENDOU, ENPP7, EPHX2, ERLIN1, ERLIN2, ETFBKMT, FABP1, FABP3, FABP5, FAM120A, FAM120A2P, FANCD2OS, FBXW7, FGF1, FGF19, FGFR4, FMO5, FSHB, GAL, GDF15, GFI1, GGCX, GHSR, GIP, GLTP,
GNAI1, GNB3, GPER1, GPIHBP1, GPLD1, GPR146, GPRC6A, GPS2, GRPEL2, H6PD, HCAR1, HCAR2, HCAR3, HELZ2, HNF4A, HPGD, HSD17B13, HTR2A, HTR2B, HTR2C, ID2, IFNG, IGFBP7, IL1B, INS,
INSIG1, IRS1, IRS2, KAT2B, KAT5, KIF12, KLHL25, KPNB1, LACTB, LDLR, LDLRAP1, LEP, LONP2, LPCAT3, LPGAT1, LPIN1, MACROH2A1, MAPK1, MARCHF6, MBOAT7, MBTPS1, MBTPS2, MC2R, MFSD2A, MID1IP1,
MIR1-1, MIR127, MIR132, MIR16-1, MIR182, MIR185, MIR192, MIR195, MIR204, MIR206, MIR27A, MIR27B, MIR29B1, MIR30C1, MIR33A, MIR342, MIR548P, MIR766, MIR9-1, MIR96, MIR98, MLST8, MLXIPL, MLYCD, MTLN,
MTMR1, MTMR2, MTMR3, MTMR9, MTOR, NCOA2, NCOR1, NFKB1, NME1, NPC2, NR0B1, NR1D1, NR1D2, NR1H2, NR1H3, NR1H4, NR5A1, NR5A2, ORMDL1, ORMDL2, ORMDL3, PAK4, PANK2, PAQR3, PAQR4,
PCK1, PDE3B, PDGFA, PDGFB, PDK1, PDK2, PDK3, PDK4, PDP1, PDPR, PGK1, PHB2, PIBF1, PITPNM1, PITPNM2, PLA2G3, PLA2G6, PLAA, PLCG2, PLCH2, PLIN1, PLIN5, PLPP1, PNPLA2, POMC,
POR, PPARA, PPARD, PPARG, PPARGC1A, PRKAA1, PRKAA2, PRKACA, PRKAG2, PRKCD, PRMT3, PROX1, PSAP, PSAPL1, PTGS2, QKI, RAB38, RARRES2, RDH10, REST, RNF213, RORA, RORC, RPTOR, RUBCNL,
RXRA, SAMD8, SCAP, SCARB1, SCARB2, SCP2, SCT, SEC14L2, SERPINA3, SGMS1, SIK1, SIRT1, SIRT2, SIRT3, SIRT4, SIRT6, SLC22A13, SLC27A1, SLC45A3, SNAI1, SNAI2, SORBS1, SORL1, SOX9, SPATA18,
SPHK1, SPHK2, SREBF1, SREBF2, SRSF1, STAR, STARD4, STUB1, TAFAZZIN, THRSP, TM6SF2, TMX1, TNF, TPK1, TREM2, TRIB3, TSPO, TTC39B, TWIST1, TYSND1, UBR4, UGT1A1, UGT1A10, UGT1A3, UGT1A4,
UGT1A6, UGT1A7, UGT1A8, UGT1A9, WDTC1, WNT4, XBP1, ZBTB20, ZFP69, ZFP92
